GTDC1 (Homo sapiens): relations recorded in curated interaction databases

GTDC1 interacts with APP (BioGRID) [PMID 21244100, 21832049].